Organism: Homo sapiens
Source: Harmonizome dataset GAD Gene-Disease Associations
Set type: disease
Association: gene-disease associations curated from genetic association studies
Measurement: genetic association by data aggregation from genome-wide association and other genetic association studies

Genes (71):
- ACHE (acetylcholinesterase (Yt blood group))
- ACTN2 (actinin alpha 2)
- ADRA2C (adrenoceptor alpha 2C)
- AUTS2 (activator of transcription and developmental regulator AUTS2)
- CLINT1 (clathrin interactor 1)
- CNTN5 (contactin 5)
- CNTN6 (contactin 6)
- COMT (catechol-O-methyltransferase)
- CORT (cortistatin)
- CRIPT (CXXC repeat containing interactor of PDZ3 domain)
- CYP2C19 (cytochrome P450 family 2 subfamily C member 19)
- CYP2D6 (cytochrome P450 family 2 subfamily D member 6 (gene/pseudogene))
- DGCR6 (DiGeorge syndrome critical region gene 6)
- DISC1 (DISC1 scaffold protein)
- DLG1 (discs large MAGUK scaffold protein 1)
- DLG2 (discs large MAGUK scaffold protein 2)
- DRD4 (dopamine receptor D4)
- DRD5 (dopamine receptor D5)
- FKBP5 (FKBP prolyl isomerase 5)
- FZD9 (frizzled class receptor 9)
- GABBR1 (gamma-aminobutyric acid type B receptor subunit 1)
- GABRD (gamma-aminobutyric acid type A receptor subunit delta)
- GABRG3 (gamma-aminobutyric acid type A receptor subunit gamma3)
- GALR1 (galanin receptor 1)
- GALR3 (galanin receptor 3)
- GDF2 (growth differentiation factor 2)
- GLO1 (glyoxalase I)
- GNRHR2 (gonadotropin releasing hormone receptor 2 (pseudogene))
- GRIA1 (glutamate ionotropic receptor AMPA type subunit 1)
- GRIA2 (glutamate ionotropic receptor AMPA type subunit 2)
- GRIN2A (glutamate ionotropic receptor NMDA type subunit 2A)
- GRIN3B (glutamate ionotropic receptor NMDA type subunit 3B)
- GRK3 (G protein-coupled receptor kinase 3)
- GRM5 (glutamate metabotropic receptor 5)
- GRM7 (glutamate metabotropic receptor 7)
- GRM8 (glutamate metabotropic receptor 8)
- HCRTR1 (hypocretin receptor 1)
- HTR1B (5-hydroxytryptamine receptor 1B)
- HTR2A (5-hydroxytryptamine receptor 2A)
- IMMP2L (inner mitochondrial membrane peptidase subunit 2)
- IMPA2 (inositol monophosphatase 2)
- NGF (nerve growth factor)
- NIPA1 (NIPA magnesium transporter 1)
- NLGN1 (neuroligin 1)
- NOS1AP (nitric oxide synthase 1 adaptor protein)
- NOS2 (nitric oxide synthase 2)
- NPPC (natriuretic peptide C)
- NPR3 (natriuretic peptide receptor 3)
- NRG3 (neuregulin 3)
- NRXN3 (neurexin 3)
- NSF (N-ethylmaleimide sensitive factor, vesicle fusing ATPase)
- NTSR1 (neurotensin receptor 1)
- PLCB4 (phospholipase C beta 4)
- PLCD1 (phospholipase C delta 1)
- PPP3CC (protein phosphatase 3 catalytic subunit gamma)
- PRODH (proline dehydrogenase 1)
- RTN4R (reticulon 4 receptor)
- S100B (S100 calcium binding protein B)
- SCT (secretin)
- SDK1 (sidekick cell adhesion molecule 1)
- SHMT1 (serine hydroxymethyltransferase 1)
- SLC1A1 (solute carrier family 1 member 1)
- SLC1A2 (solute carrier family 1 member 2)
- SLC6A13 (solute carrier family 6 member 13)
- SLC6A2 (solute carrier family 6 member 2)
- SSTR5 (somatostatin receptor 5)
- TACR1 (tachykinin receptor 1)
- TFIP11 (tuftelin interacting protein 11)
- TRH (thyrotropin releasing hormone)
- TSNAX (translin associated factor X)
- VIP (vasoactive intestinal peptide)

Gene list: psychiatric disorders
An abnormality of mental functioning including various affective, behavioural, cognitive and perceptual abnormalities. (Human Phenotype Ontology, HP_0000708)
